Influenza A virus (A/turkey/Minnesota/833/1980(H4N2)): curated Gene Ontology annotations
Source: UniProt-GOA
Evidence codes: ISS sequence or structural similarity

host cell cytoplasm (cellular component, GO:0030430)
- PA (Protein PA-X): located in, ISS

host cell nucleus (cellular component, GO:0042025)
- PA: located in, ISS
